Drugs and their targets in the Therapeutic Target Database (DSigDB)
Organism: Homo sapiens

Cl-IB-MECA: agonist of ADORA3; drug s of ADORA3
Cirsimaritin: inhibitor of ADORA3
CHEMBL175543: agonist of ADORA3; drug s of ADORA3
UNII-QXA2220N3T: agonist of ADORA3; drug s of ADORA3
A-315456: inhibitor of ADRA1A
SNAP5089: inhibitor of ADRA1A
CHEMBL360688: inhibitor of ADRA1A
CHEMBL96467: inhibitor of ADRA1A
UPIDOSIN: inhibitor of ADRA1A
CHEMBL19476: inhibitor of ADRA1A
CHEMBL282214: inhibitor of ADRA1A
SNAP-94847: inhibitor of ADRA1A
CHEMBL180932: inhibitor of ADRA1A
naftopidil: inhibitor of ADRA1A
CHEMBL181071: inhibitor of ADRA1A
CHEMBL182998: inhibitor of ADRA1A
RS-17053: inhibitor of ADRA1A
A-131701: inhibitor of ADRA1A
Ro-700004: inhibitor of ADRA1A
CHEMBL180312: inhibitor of ADRA1A
RS-100329: inhibitor of ADRA1A
SureCN6444383: antagonist of ADRA1A
Jalyn: antagonist of ADRA1A; multitarget of ADRA1A; drug s of ADRA1A
CHEMBL356584: inhibitor of ADRA1A
Silodosin: inhibitor of ADRA1A
Alfuzosin Hydrochloride: antagonist of ADRA1A; drug s of ADRA1A
A-119637: inhibitor of ADRA1A, ADRA1B
A-123189: inhibitor of ADRA1A, ADRA1B
CHEMBL322844: inhibitor of ADRA1A, ADRA1B, ADRA1D
4-(2-Morpholinyl)pyrocatechol: inhibitor of ADRA1A, ADRA1B, ADRA1D
CHEMBL123448: inhibitor of ADRA1A, ADRA1B, ADRA1D
CHEMBL102076: inhibitor of ADRA1A, ADRA1B, ADRA1D
N-(2-methylphenyl)-4,5-dihydro-1H-imidazol-2-amine: inhibitor of ADRA1A, ADRA1B, ADRA1D
CHEMBL123138: inhibitor of ADRA1A, ADRA1B, ADRA1D
CHEMBL268881: inhibitor of ADRA1A, ADRA1B, ADRA1D
CHEMBL883: inhibitor of ADRA1A, ADRA1B, ADRA1D
CHEMBL102669: inhibitor of ADRA1A, ADRA1B, ADRA1D
CHEMBL49395: inhibitor of ADRA1A, ADRA1B, ADRA1D
CHEMBL298936: inhibitor of ADRA1A, ADRA1B, ADRA1D
levonordefrin: inhibitor of ADRA1A, ADRA1B, ADRA1D
